N-acetylgalactosaminide beta-1,3-galactosyltransferase activity
Xenopus laevis, Gene Ontology annotations

Catalysis of the reaction: an N-acetyl-alpha-D-galactosaminyl derivative + UDP-alpha-D-galactose = a beta-D-galactosyl-(1->3)-N-acetyl-alpha-D-galactosaminyl derivative + UDP + H+.

Identifier: GO:0016263
Synonyms: glycoprotein-N-acetylgalactosamine 3-beta-galactosyltransferase activity
Parent terms: is a UDP-galactosyltransferase activity; is a beta-1,3-galactosyltransferase activity; is a catalytic activity, acting on a glycoprotein
Aspect: molecular function
Evidence codes: IEA electronic annotation; ISS sequence or structural similarity

Genes annotated directly (4):
- c1galt1.L (core 1 synthase, glycoprotein-N-acetylgalactosamine 3-beta-galactosyltransferase 1 L homeolog): enables, IEA
- c1galt1.S (core 1 synthase, glycoprotein-N-acetylgalactosamine 3-beta-galactosyltransferase 1 S homeolog): enables, IEA
- XB5871033.L (provisional ortholog of core 1 synthase, glycoprotein-N-acetylgalactosamine 3-beta-galactosyltransferase 1 L homeolog): enables, IEA; ISS
- XB5871033.S (provisional ortholog of core 1 synthase, glycoprotein-N-acetylgalactosamine 3-beta-galactosyltransferase 1 S homeolog): enables, IEA
